# IGF2BP3

Organism: Homo sapiens
Source: miEAA, miRTarBase mature

microRNAs (52):
hsa-miR-1267, hsa-miR-655-3p, hsa-miR-186-5p, hsa-let-7b-5p, hsa-miR-5706, hsa-miR-34a-5p, hsa-miR-4278, hsa-miR-5195-5p, hsa-let-7g-5p, hsa-miR-320a-3p, hsa-let-7a-5p, hsa-miR-142-5p, hsa-miR-4782-5p, hsa-miR-664a-5p, hsa-miR-548c-3p, hsa-miR-129-5p, hsa-miR-548aj-3p, hsa-miR-367-5p, hsa-miR-98-5p, hsa-miR-6869-5p, hsa-let-7e-5p, hsa-miR-548x-3p, hsa-miR-548j-3p, hsa-let-7d-5p, hsa-let-7i-5p,
hsa-miR-196a-5p, hsa-miR-892b, hsa-miR-548ah-3p, hsa-miR-378j, hsa-miR-548ae-3p, hsa-miR-196b-5p, hsa-miR-6732-5p, hsa-miR-544b, hsa-miR-548aq-3p, hsa-miR-4794, hsa-miR-4458, hsa-miR-4500, hsa-miR-9-5p, hsa-miR-6805-5p, hsa-miR-5191, hsa-miR-548am-3p, hsa-miR-202-3p, hsa-miR-6839-5p, hsa-miR-6069, hsa-miR-4716-3p, hsa-let-7c-5p, hsa-miR-7162-3p, hsa-miR-5582-3p, hsa-miR-4703-3p, hsa-let-7f-5p,
hsa-miR-374c-5p, hsa-miR-6794-5p
